Disease: Biventricular Hypertrophy
Species: Homo sapiens
Database: Rat Genome Database disease ontology annotations
Description: Enlargement of the heart, usually indicated by a cardiothoracic ratio above 0.50, involving both heart ventricles.
Identifier: DOID:9000323
Synonyms: BVH
Parent terms: is a Cardiomegaly
Evidence codes: IAGP association of genotype and phenotype

Genes annotated directly (5):
- MYO15A (myosin XVA): IAGP from ClinVar PMID:21917145
- PTPN11 (protein tyrosine phosphatase non-receptor type 11): IAGP from ClinVar PMID:15121796
- RIT1 (Ras like without CAAX 1): IAGP from ClinVar PMID:25049390
- SOS1 (SOS Ras/Rac guanine nucleotide exchange factor 1): IAGP from ClinVar PMID:17143285
- USP9X (ubiquitin specific peptidase 9 X-linked): IAGP from ClinVar PMID:25741868
